Organism: Homo sapiens
Source: ChEA3 tissue library, upper GI
Content: genes co-expressed with the factor in samples of this tissue

Co-expressed genes (300):
UGT2B10, ZNF705A, ADGRG3, SVIL2P, LRRC37A6P, AC243587.1, HMGN2P5, PA2G4P4, RP11-104G3.2, RPS9P1, RAB1B, APBB1IP, FLVCR2, RP4-614O4.11, FCGR2B, CSPG4P5, CLSTN2, RP11-382B18.5, SLC22A31, HMCN2, PSPC1P1, PDE4DIPP4, GOLGA8M, VPS11, SYNM,
ALDH3B1, PPP1R2, CSPG4P11, PFN1P4, XX-FW81066F1.2, LMOD1, ZBTB32, ST6GALNAC6, IL9RP3, C3orf80, ZNF512, RP11-77K12.5, RP11-508N22.9, MYADM, CDIPTOSP, RP3-465N24.5, RP11-106M3.2, FDPSP7, KRT8P46, SPDYE18, PLGLB2, CASP8AP2, RP11-274B21.2, AC093724.2, PRSS51,
RP11-123K3.4, CTD-2575K13.6, ACTG1P10, LRRC37A15P, TMEM61, TRIM17, AC130709.1, ZBTB45P2, TPBGL, HSFY2, GAPDHS, RP11-495P10.10, RP11-727A23.1, NUP210P3, CATSPERZ, TUBA3D, UBE2L2, RP11-55J15.2, DDIT4L, UBE2L4, FAM91A3P, AC027682.1, AC010547.9, BMS1P3, CYP4F25P,
CH17-478G19.2, RP11-100G15.12, RP11-73B2.6, CSPG4P13, RP11-403P17.5, CDRT15, CAPN3, GRIFIN, GPR79P, CTD-2547E10.6, HPD, RPL23AP1, DUXAP8, IFITM4P, MED28P7, RP11-69H7.2, RNF2P1, AP002884.2, XXBAC-BPG181B23.6, RP11-84A14.6, BEND3P3, RP11-274B21.13, OR2C3, CDRT15P1, KRT18P60,
BMS1P7, RP11-404P21.9, RP11-885B4.2, XXBAC-BPG32J3.20, RP11-141C7.5, RP11-262H14.11, IGHE, SPTLC1P1, LDHAL6B, RP11-690I21.3, SIGLEC6, RP11-119D9.4, SIGLEC22P, ANKRD20A17P, ACOT6, RP11-236F9.2, TRGV2, RP11-346M5.1, ST3GAL1P1, AQP2, RP3-511B24.5, AC004381.8, TSSK1B, PDZK1P1, C3orf85,
AC096579.13, PPP1R2P1, PZP2P, RP11-369J21.13, AL450992.6, AP005242.1, TSSK2, RP11-392E22.5, CTD-2285G11.1, AGAP13P, CLDN34, TUBA3E, HNRNPA1P7, RP11-403I13.9, SAA2-SAA4, RP11-23J9.6, IGKJ2, SAA4, AC003958.1, KRT41P, RP11-1280N14.3, AC010642.2, RAB40AL, CYP4A26P, WHR1B,
MT1DP, RNF126P1, KRTAP5-2, UHRF2P1, MRPS6P2, DEFB109B, SNX18P26, RP11-15B24.3, NRN1L, ANTXRL, C5orf67, TRBV27, AC007272.3, NLRP3P1, IGKJ1, RP11-58C22.1, RBBP4P2, HHATL, DPPA2P4, MAGEB17, RP11-1036E20.7, CPO, PGBD4P3, OR7E28P, AC114737.3,
AC131097.4, RP11-231I13.2, ANTXRLP1, FAM90A12, NBPF7P, RP11-1221G12.2, IFNWP19, RP11-23J9.7, RBMY2CP, RBMY2DP, LDC1P, PCBP2P1, ADAM20P1, RBMY2BP, OR5BK1P, PTCHD3P1, RP5-1173I20.1, SFTA3, RP11-192N10.2, MYL9, OOSP1, PARP4P3, RP13-210D15.9, OR1H1P, RP11-303G3.6,
RP11-702H23.2, TRGV1, NBPF5P, TRGV5, HCG22, AC007389.1, ADAM21, RP11-157L3.6, TTN, VWFP1, RP11-96A1.4, TRGV3, BP-2171C21.2, KRT8P47, PKD1L3, RP11-645C24.4, HCG9P5, GCSHP3, AC018804.6, OR6E1P, REG3G, PPP1R9B, RP11-723O4.3, STRIP1, AC144568.4,
KRT18P7, OR8T1P, LILRA3, AC055876.1, TP53TG3D, CYP4F2, IGKJ4, RP11-193F5.4, RP11-403F21.4, CALML3, RP11-50E11.2, HSD3BP5, TMSB4XP6, OR52V1P, RP11-402G3.5, CPSF1P1, FAM25BP, RNY4P13, CICP4, IMPA1P1, RP11-343C2.9, MYBPC1, BMS1P21, RP11-403I13.4, RP11-65N13.6,
ENPP7P4, CACNA1S, AC092835.2, TRGV4, AC073464.7, CTC-250P20.2, OR5BT1P, RP11-119F19.4, KCNK4, NUS1P2, RNASE2, IGHGP, FRG2KP, KRT37, RP11-132M7.2, RPL29P23, CYP2G1P, RP11-322E11.6, AC068279.3, UBE2Q2P11, CTD-2313N18.7, SPATA20P1, OR6F1, RP11-551L14.8, OR5BA1P,
HMGN2P27, MYOT, IGKV3OR2-268, UOX, RP11-12A20.11, SERTM2, RP11-402G3.3, AKR1C8, ZNF705EP, MAFIP, ABCB1, UMOD, CYP27B1, RP11-848G14.2, CYP4F23P, RP11-506K19.1, PFN1P10, HMGN2P28, FAM187B2P, FAM91A1, SLC6A21P, SLC25A24P1, ERLEC1P1, DRC11L, BLID

Transcription factor: SIX5 (SIX homeobox 5)
